Transcription factor: STAT1 (signal transducer and activator of transcription 1)
Organism: Homo sapiens
Source: UniBind robust binding sites (part 2 of 2)
Method: ChIP-seq peaks with a well-placed motif match, within 1000 bases of a transcription start site; from most of the collection's experiments

Genes with a site, most supported first, continued:
ETV4, TMEM101, G6PC3, UBTF, AC003102.1, GPATCH8, GOSR2, ENSG00000261886, ENSG00000262633, AC068234.3, NFE2L1, NFE2L1-DT, SNF8, ENSG00000289021, MRPL27, EME1, ANKRD40, NME1-NME2, NME1, TRIM25, AC015912.3, MTMR4, ENSG00000289147, SMG8, VMP1,
PTRH2, HEATR6, ENSG00000267416, LOC100996660, AC025048.7, USP32, INTS2, TACO1, POLG2, HELZ, RPL38, GPRC5C, MRPL58, ARMC7, NT5C, ENSG00000279035, MIF4GD, MIF4GD-DT, GRB2, ENSG00000265342, AANAT, UBE2O, MFSD11, SRSF2, MIR636,
SEPTIN9, LINC01993, ENDOV, RNF213-AS1, NPLOC4, TSPAN10, AC145207.2, CENPX, DUS1L, CCDC57, SLC16A3, HEXD, CYBC1, AC132938.6, MIR8078, ROCK1P1, TYMS, ENSG00000176912, AP001178.1, YES1, AP000894.4, MYL12A, AP005329.3, TGIF1, ENSG00000266604,
MPPE1, AP001269.4, ESCO1, SNRPD1, IMPACT, ZSCAN30, ZNF271P, AC011815.1, ZNF24, RMP24, ENSG00000278986, RTTN, LOC105372180, CNDP2, MED16, RNU6-9, SBNO2, NDUFS7, C19orf25, GADD45B, SLC39A3, ENSG00000267001, ENSG00000288906, APBA3, MRPL54,
SIRT6, ANKRD24, YJU2, ENSG00000280247, DPP9, CLPP, AC011491.3, TRIP10, GPR108, MIR6791, ZNF557, MBD3L3, ELAVL1, ENSG00000289255, ZNF558, MBD3L1, AC008734.2, ZNF121, ZNF561, ZNF561-AS1, ZNF562, ENSG00000196605, SHFL, DNMT1, YIPF2,
TIMM29, ACP5, ENSG00000196826, ZNF564, ZNF791, ZNF490, WDR83OS, ENSG00000269590, DHPS, ENSG00000285589, STX10, IER2, SLC1A6, UCA1, CLEC4OP, HSH2D, CHERP, AC008764.6, SLC35E1, LOC105372295, RN7SL823P, USE1, DDA1, MVB12A, AC010319.3,
B3GNT3, IFI30, PDE4C, CRTC1, ENSG00000064489, RFXANK, ENSG00000213999, BORCS8, TSSK6, NDUFA13, ENSG00000258674, ZNF101, POP4, ZNF507, DPY19L3, DPY19L3-DT, ANKRD27, CEP89, FAAP24, RHPN2, ENSG00000289378, AC008738.2, CEBPG, UBA2, LOC124904695,
ZNF302, SCGB2B2, ENSG00000279329, ZNF792, DMKN, TMEM147, TMEM147-AS1, RBM42, COX6B1, KMT2B, ZNF146, ZNF565, ZFP14, ENSG00000266973, AC092295.1, ZNF260, ZNF461, ZNF850, ZNF850-DT, ZNF790, ZNF585B, ZNF875, ZNF570, ZNF569, ZFP30,
ZNF573, ENSG00000267422, SIPA1L3, WDR87, SPINT2, MAP4K1, EIF3K, ACTN4, LGALS4, HNRNPL, PAF1, MED29, MIR4530, PLEKHG2, SUPT5H, AKT2, SERTAD3, SERTAD3-AS1, SHKBP1, NUMBL, CCDC97, LOC105372401, TGFB1, TMEM91, EXOSC5,
BCKDHA, RPS19, RABAC1, ERF, MEGF8, PHLDB3, ZNF575, ZNF428, ZNF283, ZNF221, ZNF284, ZNF224, ZNF234, ENSG00000289428, ZNF227, ZNF112, ZNF180, BCL3, GEMIN7, TRAPPC6A, BLOC1S3, PPP1R13L, ERCC1, VASP, EML2-AS1,
SIX5, DMWD, PPP5C, PRKD2, SLC1A5, AC008622.2, MIR3190, MIR3191, PLA2G4C, CARD8, CARD8-AS1, ODAD1, SYNGR4, TMEM143, KDELR1, GRWD1, CYTH2, LOC105372430, MAMSTR, BCAT2, PPP1R15A, GYS1, RUVBL2, SNRNP70, PIH1D1,
RPL13A, MIR150, PRRG2, NOSIP, BCL2L12, IRF3, RNU6-841P, AP2A1, PNKP, TBC1D17, AKT1S1, KCNC3, AC008655.2, JOSD2, KLK1, ZNF841, ZNF616, ZNF320, ZNF160, MIR371A, MIR372, MIR373, LOC124904767, MIR371B, MYADM,
ENSG00000228323, CNOT3, LENG1, TMC4, RPS9, ENSG00000224579, LENG8, LENG8-AS1, TNNT1, TNNI3, DNAAF3-AS1, SYT5, PPP6R1, HSPBP1, RPL28, ZNF579, ZNF865, ZNF581, U2AF2, EPN1, AC008735.2, ZNF787, ZNF582, ZNF582-DT, ZNF264,
ZNF460, ZNF460-AS1, ZNF543, ENSG00000268750, ZNF587B, ZNF814, ZNF606, ZNF606-AS1, ZNF544, ENSG00000283515, ZNF8-ERVK3-1, ZNF8-DT, ZNF8, ERVK3-1, ZNF497, ENSG00000252211, ENSG00000268230, ENSG00000269054, ZNF837, ZNF584, ENSG00000232098, SLC27A5, AC012313.9, ZBTB45, CHMP2A,
UBE2M, ENSG00000267858, MZF1, RPL23AP79, RPS7, LOC124907726, ENSG00000236008, ITGB1BP1, CPSF3, ADAM17, ENSG00000271855, HPCAL1, LOC101929691, TRIB2, AC009486.1, AC009486.2, DDX1, TTC32, ENSG00000271991, SF3B6, FAM228B, NRBP1, SUPT7L, SLC4A1AP, MRPL33,
BABAM2, RBKS, SLC30A6, SLC30A6-DT, BIRC6, SRBD1, PRKCE, ERLEC1, ENSG00000115239, MTIF2, PUS10, PEX13, USP34, USP34-DT, LOC107985767, ENSG00000289855, MDH1, WDPCP, ACTR2, ENSG00000273763, LOC105369167, AAK1, ANXA4, MCEE, MPHOSPH10,
CCT7, TPRKB, ENSG00000257800, INO80B, INO80B-WBP1, MRPL53, TTC31, CCDC142, USP39, C2orf68, IMMT, AC009309.1, ZNF514, ZNF2, ENSG00000289685, TMEM127, CIAO1, SNRNP200, UNC50, COA5, TSGA10, LIPT1, ENSG00000273155, TXNDC9, EIF5B,
TBC1D8, TBC1D8-AS1, GCC2, POLR1B, ACTR3, AC110769.2, DDX18, TMEM185B, NIFK, SFT2D3, SAP130, ENSG00000289374, VMA22, IMP4, FAM168B, PLEKHB2, SPOPL, ENSG00000228043, MMADHC, MMADHC-DT, RBM43, NR4A2, TANK, ENSG00000224467, LINC01806,
SP3, RBM45, CHROMR, OSGEPL1, OSGEPL1-AS1, STAT1, COQ10B, MOB4, BZW1, BZW1-AS1, NIF3L1, PPIL3, NDUFB3, HYCC2, NDUFS1, EEF1B2, METTL21A, PLEKHM3, IDH1, IDH1-AS1, XRCC5, RNF25, STK36, DES, CHPF,
TMEM198, STK11IP, MRPL44, IRS1, AC010735.2, SP140L, SP100, ENSG00000277986, COPS7B, DIS3L2, EIF4E2, TIGD1, MIR5001, ASB1, AC016999.1, MTERF4, ENSG00000289253, NRSN2-AS1, NRSN2, RBCK1, PSMF1, AL110114.1, FKBP1A, ENSG00000274322, MIR6869,
NSFL1C, SNRPB, PCED1A, VPS16, MRPS26, UBOX5, FASTKD5, LZTS3, ENSG00000289183, ITPA, ENSG00000289494, AP5S1, MAVS, TMEM230, Y_RNA, SHLD1, PLCB4, ANKEF1, SNX5, MGME1, ZNF133, SMIM26, ENSG00000284776, DTD1, NAA20,
XRN2, AL117332.1, APMAP, AL035661.2, ZNF337, ENSG00000226465, HM13, ENSG00000289875, BCL2L1, XKR7, POFUT1, PLAGL2, ASXL1, COMMD7, ENSG00000285382, CDK5RAP1, ENSG00000288878, ZNF341, LOC124904890, RALY, RALY-AS1, EIF2S2, DYNLRB1, PIGU, UQCC1,
ERGIC3, CPNE1, RBM12, ROMO1, NFS1, SCAND1, AL035420.1, NORAD, AAR2, TGIF2, DLGAP4-AS1, SAMHD1, RBL1, AL136172.1, MANBAL, TTI1, RPRD1B, RALGAPB, PLCG1, PLCG1-AS1, TTPAL, ADA, YWHAB, AL008725.1, PABPC1L,
TOMM34, DBNDD2, ACOT8, ZSWIM3, SLC35H1, LOC124904917, NCOA3, DDX27, SNORD12, SNORD12B, ENSG00000277967, SLC9A8, SPATA2, DPM1, MOCS3, ATP9A, SALL4, ZFP64, AL109930.1, ZNF217, CASS4, RTF2, RAE1, STX16, STX16-NPEPL1,
LSM14B, ENSG00000289236, ENSG00000130703, ADRM1, AL354836.1, RPS21, RPS21-DT, ENSG00000272259, HELZ2, RTEL1, TPD52L2, ENSG00000268858, ENSG00000290226, SAMD10, PRPF6, OPRL1, RGS19, C21orf91, MRPL39, ATP5PF, GABPA, HEMK2, LTN1, GRIK1-AS3, ENSG00000223799,
IL10RB, IFNAR1, ENSG00000289238, TMEM50B, CHAF1B, AP000697.1, VPS26C, AP001412.1, ENSG00000205622, GET1, WDR4, PDXK, TRAPPC10, UBE2G2, ENSG00000236519, MCM3AP, YBEY, BCL2L13, PEX26, AC016027.1, ENSG00000288683, ESS2, HIRA, MRPL40, UFD1,
CDC45, GNB1L, ENSG00000289960, TXNRD2, TRMT2A, RANBP1, MED15, UBE2L3, YDJC, PPIL2, IGLV1-47, SNRPD3, GUCD1, GGT1, LINC02559, TFIP11, TFIP11-DT, Z99774.1, MIATNB, ENSG00000275942, ENSG00000276991, THOC5, SF3A1, CCDC157, RNF185,
MIR3928, Z82244.1, Z95114.4, APOL1, TXN2, EIF3D, GGA1, ENSG00000100101, NOL12, PICK1, TOMM22, ENSG00000228274, JOSD1, AL031590.1, MIEF1, RPS19BP1, ST13, XPNPEP3, ACO2, TOB2, ENSG00000289841, POLDIP3, Z93241.1, RNU12, TTLL1,
MCAT, TTLL12, SIRAL2, ENSG00000197182, GTSE1, GTSE1-DT, ENSG00000280312, LOC124906209, THUMPD3, AC026191.1, SEC13, VGLL4, MKRN2, EAF1, METTL6, DPH3, OXNAD1, CMC1, AZI2, ZCWPW2, ENSG00000283563, CNOT10, LRRFIP2, ENSG00000290046, MYD88,
ZNF35, SETD2, ENSG00000227398, ELP6, SHISA5, ARIH2, ARIH2OS, APEH, RNF123, MST1, MIR5787, HEMK1, RAD54L2, RPL29, GLT8D1, SPCS1, ATXN7, SCAANT1, PSMD6, ENSG00000163602, SHQ1, CGGBP1, ZNF654, LOC128031834, C3orf38,
ZBTB11, ZBTB11-AS1, CIP2A, DZIP3, GTPBP8, AC074044.1, RMP64, NEPRO-AS1, ATP6V1A, NAA50, AC108693.2, ARHGAP31-AS1, TIMMDC1, ENSG00000272662, LRRC58, BTNL12P, HSPBAP1, CCDC14, TPRA1, RUVBL1, EEFSEC, RPN1, ENSG00000244065, RAB43, ISY1,
ISY1-RAB43, ENSG00000288996, ENSG00000289351, MRPL3, LOC105374114, UBA5, ACAD11, MRPS22, RASA2, ATR, U2SURP, U2SURP-AS1, HPS3, COMMD2, SERP1, EIF2A, SLC33A1, ENSG00000284952, LOC105374174, TIPARP, CCNL1, PDCD10, SERPINI1, TNFSF10, ZNF639,
TTC14, TTC14-DT, DNAJC19, SOX2-OT, ALG3, EEF1AKMT4, EEF1AKMT4-ECE2, MAGEF1, LOC107986163, MAP3K13, EIF4A2, RFC4, RTP4, OPA1, EEF1A1P23, LSG1, PCYT1A, UBXN7, UBXN7-AS1, MELTF, TACC3, TMEM129, LETM1, SLC75A1, ENSG00000249673,
TMEM128, ENSG00000289032, STX18, STX18-AS1, MRFAP1, BOD1L1, MIR5091, DHX15, ZCCHC4, ANAPC4, AC105290.1, SMIM20, TBC1D19, UGDH, UGDH-AS1, RHOH, NFXL1, TEC, FIP1L1, ENSG00000282278, CLOCK, CEP135, EXOC1-AS1, UTP3, MTHFD2L,
AC093677.2, RCHY1, THAP6, SDAD1, STBD1, ENSG00000289515, CCNG2, MRPL1, FRAS1, LOC101928893, HNRNPD, ENSG00000272677, ENOPH1, HNRNPDL, COPS4, HELQ, MRPS18C, PPM1K, PPM1K-DT, HERC6, HERC5, PYURF, PIGY, PIGY-DT, HERC3,
DNAJB14, UBE2D3, GSTCD, INTS12, METTL14, METTL14-DT, ARLN, PDE5A, JADE1, ELMOD2, SMARCA5, TMEM184C, ENSG00000251298, PLRG1, CTSO, PPID, TMA16, TMEM192, GALNT7-DT, CYP4V2, FLJ38576, ENSG00000248925, PDCD6, PDCD6-AHRR, SEMA5A,
SNHG18, LINC02212, ENSG00000250106, ZNF622, ENSG00000289112, TTC23L, TTC23L-AS1, NIPBL, NIPBL-DT, TTC33, RPL37, MCIDAS, DEPDC1B, ENSG00000287434, SMIM15, ENSG00000251279, SREK1IP1, CWC27, ERBIN, PIK3R1, CDK7, AK6, RAD17, TAF9, GTF2H2C,
BTF3, ENSG00000272525, HEXB, ENC1, NSA2, GFM2, POC5, SERINC5, ENSG00000288741, ZFYVE16, ENSG00000289317, FAM151B, FAM151B-DT, COX7C, CAST, LNPEP, AC009126.1, CHD1, LOC100289230, NUDT12, WDR36, AC008572.1, SRP19, PGGT1B, AC008494.3,
ATG12, AP3S1, SRFBP1, CSNK1G3, ENSG00000288766, PHAX, ENSG00000197536, ENSG00000283782, TH2LCRR, RPS13P6, SAR1B, SEC24A, MATR3, SRA1, WDR55, HARS2, HARS1, PCDHGB1, AC005618.3, ENSG00000287726, RNF14, FBXO38, ENSG00000247199, GRPEL2, ENSG00000285736,
CSNK1A1, HMGXB3, TIGD6, SMIM3, MFAP3, FAM114A2, UBLCP1, ENSG00000288764, ENSG00000254192, SPDL1, FBXW11, ENSG00000288799, STK10, ERGIC1, CPEB4, NOP16, HIGD2A, RNF44, RAB24, PRELID1, LMAN2, GRK6, PRR7, ENSG00000246334, MGAT1,
ENSG00000280161, FOXQ1, LINC01600, LINC02521, SERPINB6, RREB1, SSR1, RIOK1, CAGE1, DSP-AS1, BLOC1S5, BLOC1S5-TXNDC5, SLC35B3, ENSG00000285219, TFAP2A, PAK1IP1, C6orf52, TMEM14B, TMEM14B-DT, ENSG00000272162, MAK, EDN1, NOL7, ENSG00000261071, ENSG00000287626,
MBOAT1, ENSG00000227803, E2F3, AL512380.2, TDP2, ACOT13, TRIM38, LINC00240, ENSG00000287966, ZNF391, H3C10, ZNF165, AL121944.1, ZSCAN16, AL358933.1, ZSCAN16-AS1, ENSG00000176933, ZSCAN9, ZKSCAN4, ENSG00000225173, ZNF311, ENSG00000227262, HLA-K, PPP1R11, TRIM39,
HCG18, ENSG00000270604, PRR3, GNL1, ABCF1, ENSG00000290047, MDC1, TUBB, FLOT1, ENSG00000272273, DDX39B, DDX39B-AS1, SNORD84, NFKBIL1, ATP6V1G2, ATP6V1G2-DDX39B, APOM, BAG6, CSNK2B, GPANK1, ENSG00000263020, LSM2, HSPA1B, ENSG00000289829, SNORD48,
SNHG32, C2, ENSG00000244255, CFB, WHR1, DXO, FKBPL, PSMB8-AS1, PSMB8, VPS52, RPS18, B3GALT4, TAPBP, DAXX, CUTA, SYNGAP1, ENSG00000196114, RPL7P25, ZNF76, ETV7, ENSG00000224666, PPIL1, C6orf89, CMTR1, TOMM6,
CNPY3, ENSG00000287825, PEX6, KLHDC3, MEA1, RRP36, DNPH1, YIPF3, POLR1C, SUPT3H, ENPP4, AL035701.1, CILK1, PRIM2, CDC50A, TMEM30A-DT, POU3F2, COQ3, CCNC, ATG5, TRMT11, ECHDC1, EPB41L2, MED23, ENPP3,
BCLAF1, LOC124901408, MAP3K5, PEX3, ADAT2, RNA5SP221, DCPH1, RMND1, TMEM242, ENSG00000271040, DYNLT1, AL627422.2, RSPH3, TAGAP-AS1, WDR27, C6orf120, ENSG00000285733, FAM120B, TBP, PDCD2, PSMG3, PSMG3-AS1, ELFN1, NUDT1, MRM2,
ENSG00000286192, AC072054.1, AP5Z1, TNRC18, ENSG00000290091, RAC1, ZDHHC4, ENSG00000290835, CCZ1B, MIOS, ENSG00000272894, ETV1, LOC101927609, ENSG00000283321, SNHG26, IGF2BP3, SPMIP4, LSM5, ENSG00000235379, MPLKIP, SUGCT, DBNL, ENSG00000288746, NUDCD3, DDX56,
PURB, AC004854.2, SNHG15, HUS1, CHCHD2, LOC100996437, SBDS, ENSG00000291153, PMS2P4, SBDSP1, CLDN4, STYXL1, MDH2, YWHAG, DMTF1, DMTF1-AS1, DBF4, SLC25A40, CLDN12, ENSG00000273299, GATAD1, TMBIM7P, CDK6, CDK6-AS1, SAMD9L,
SDHAF3, ZNF655, ENSG00000272647, ZSCAN25, TRIM4, MCM7, AP4M1, UFSP1, TRIM56, FIS1, DNAJC2, PSMC2, ENSG00000235354, RINT1, CCDC71L, CBLL1, CBLL1-AS1, ENSG00000227532, ING3, ZNF800, RBM28, RNU7-27P, IMPDH1, METTL2B, IRF5,
TNPO3, TPI1P2, ZC3HC1, CEP41, CYREN, AC083862.3, STMP1, MTPN, IFT56, LUC7L2, MKRN1, BRAF, AGK, AGK-DT, SSBP1, WEE2-AS1, RNY4, ZNF398, ZNF425, RN7SL521P, LOC155060, ZNF746, NOS3, NOM1, ZNF596,
ENSG00000223508, AC004908.2, MTMR9, AF131216.4, FGF20, INTS10, POLR3D, MIR320A, CCAR2, PPP2R2A, TRIM35, PTK2B, HMBOX1, AC084262.1, ENSG00000285601, LEPROTL1, ENSG00000289334, GSR, UBXN8, POFUT3, ZNF703, BRF2, BAG4, LSM1, SLC20A2,
SMIM19, MCM4, PRKDC, TCEA1, TGS1, TMEM68, RPS20, SNORD54, ENSG00000253603, BPNT2, ARMC1, MTFR1, AC084082.1, RRS1, RRS1-DT, ENSG00000285655, MYBL1, ENSG00000245910, IMPA1, CHMP4C, CA13, ENSG00000258256, RMDN1, NBN, ESRP1,
DPY19L4, VPS13B, VPS13B-DT, KLF10, AZIN1, ENSG00000253320, ENSG00000289653, OXR1, ENSG00000253582, NUDCD1, ENY2, EBAG9, EBAG9UORF, MAL2, MTBP, MRPL13, SNTB1, ENSG00000272502, C8orf76, TYW2, TRIB1, MINCR, LOC100310756, ZNF623, ENSG00000181135,
SACK1H, IQANK1, MIR4664, SCRIB, PLEC, EXOSC4, AC109322.1, ENSG00000290230, GPAA1, SHARPIN, MAF1, DGAT1, FBXL6, SLC52A2, CPSF1, AC233992.3, SLC33A2, C8orf82, ZNF7, COMMD5, ZNF16, C8orf33, PUM3, ENSG00000289552, PLPP6,
ENSG00000215237, ENSG00000291185, CAAP1, TOPORS, TZMP1, ENSG00000288684, CHMP5, BAG1, FANCG, STOML2, RUSC2, LOC101926948, ARHGEF39, GBA2, RGP1, SPAG8, ZCCHC7, LOC105376034, TOMM5, ENSG00000256966, EXOSC3, DCAF10, SMC5, ENSG00000268364, ABHD17B,
IDNK, KIF27, AGTPBP1, TUT7, AL390791.1, CKS2, ENSG00000289123, CENPP, NOL8, IPPK, ENSG00000158169, ERCC6L2-AS1, ERCC6L2, ZNF367, AL133477.2, HEMGN, TRIM14, TEX10, SLC44A1, DNAJC25, DNAJC25-GNG10, LRRC37A5P, KIAA1958, ENSG00000230185, PRPF4,
CDC26, WDR31, FBXW2, B3GALT9, RAB14, GSN, RBM18, MRRF, ZBTB6, ZBTB26, GOLGA1, PPP6C, GAPVD1, FPGS, DPM2, ENSG00000234771, ZER1, TBC1D13, SPOUT1, LRRC8A, KYAT1, IER5L, C9orf78, USP20, FUBP3,
NUP214, GTF3C4, DDX31, GTF3C5, LOC105376306, SURF6, REXO4, RNU6ATAC, DNLZ, INPP5E, MIR126, TMEM203, NDOR1, RNF229, NELFB, TOR4A, EXD3, NOXA1, MRPL41, DPH7, EHMT1, ARRDC1-AS1, SLC25A6, AKAP17A, PNPLA4,
ENSG00000285679, OFD1, TRAPPC2, GEMIN8, PPEF1, PHKA2, ENSG00000286724, MBTPS2, MED14, ENSG00000234636, ENSG00000288759, SLC38A5, PORCN, PORCN-DT, ENSG00000279155, CCDC22, USP27X-DT, USP27X, FAM156A, LAS1L, SNX12, ZMYM3, NONO, BRWD3, LOC124905202,
CSTF2, SLC25A53, NXT2, LONRF3, RNF113A, NDUFA1, NKAP, ENSG00000282933, ENSG00000101883, NKAPP1, RAP2C, RAP2C-AS1, SAGE1, CT45A10, ZNF185, HCFC1
